microRNA set: AADN04001515.1
Species: Gallus gallus
Database: miEAA, miRBase Chromosomes precursor

microRNAs (1):
gga-mir-7478
